AGGCUCU
Mus musculus, miEAA, miRBase Seed family mature

microRNAs (2):
- mmu-miR-344g-3p
- mmu-miR-7070-3p
